# negative regulation of gastric acid secretion

Organism: Danio rerio
Source: Gene Ontology annotations
Aspect: biological process
Evidence codes: IBA biological aspect of ancestor

Any process that decreases the rate frequency or extent of gastric secretion. Gastric secretion is the regulated release of gastric acid (hydrochloric acid) by parietal or oxyntic cells during digestion.

Genes annotated directly (1):
- ptger3 (prostaglandin E receptor 3 (subtype EP3)): involved in, IBA

Identifier: GO:0060455
Parent terms: is a negative regulation of secretion; is a regulation of gastric acid secretion; is a negative regulation of digestive system process
Regulates: negatively regulates gastric acid secretion
